microRNA set: presynaptic modulation of chemical synaptic transmission (GO:0099171)
Species: Rattus norvegicus
Database: miEAA, GO Annotations indirect mature

microRNAs (2):
rno-miR-30e-5p rno-miR-34a-5p
